Organism: Schizosaccharomyces pombe
Source: PomBase single-locus phenotype annotations

Genes whose perturbation gives this phenotype (2):
- slf1 (protein Slf1): slf1+ (wild_type, Overexpression, microscopy) PMID:25009287
- pom1 (DYRK family cell polarity protein kinase Pom1): pom1delta (deletion, microscopy) PMID:24982431

Phenotype: lateral cortical nodes present in increased numbers
A physical cellular phenotype observed in the vegetative growth phase of the life cycle in which cells contain more Skb1-containing lateral cortical nodes than normal.
Identifier: FYPO:0003712
Synonyms: additional lateral cortical nodes present during vegetative growth; extra lateral cortical nodes during vegetative growth; lateral cortical nodes present in greater numbers; lateral cortical nodes present in increased numbers during vegetative growth; Skb1-containing cortical nodes present in increased numbers
Parent terms: is a abnormal subcellular component during vegetative growth
